# abnormal naive B cell morphology

Organism: Mus musculus
Source: Mouse Genome Informatics, Mammalian Phenotype annotations of single-gene genotypes

any structural anomaly of a mature B cell which has not yet been activated by antigen

Genes whose perturbation gives this phenotype (1):
- Son (Son DNA binding protein): Son<em1.1Bcgen>/Son<+> PMID:38290089

Further genes annotated to more specific terms (3):
Ikzf3 Igk-J Arhgap45

Identifier: MP:0008184
Synonyms: abnormal naive B lymphocyte morphology
Parent terms: is a abnormal mature B cell morphology
Child terms with annotated genes: decreased naive B cell number (3)
